Organism: Macaca mulatta
Source: Gene Ontology annotations
Aspect: molecular function
Evidence codes: IBA biological aspect of ancestor; IEA electronic annotation

Genes annotated directly (2):
- TNFRSF1A (TNF receptor superfamily member 1A): enables, IBA; IEA
- TNFRSF1B (TNF receptor superfamily member 1B): enables, IBA; IEA

Genes annotated directly: enables, IEA (4):
- MMP8 (matrix metallopeptidase 8)
- ADAM17 (ADAM metallopeptidase domain 17)
- TMC8 (transmembrane channel like 8)
- TRAF2 (TNF receptor associated factor 2)

GO term: tumor necrosis factor binding
Binding to tumor necrosis factor, a proinflammatory cytokine produced by monocytes and macrophages.
Identifier: GO:0043120
Parent terms: is a cytokine binding
